Phenotype: decreased serum complement activity
Species: Mus musculus
Database: Mouse Genome Informatics, Mammalian Phenotype annotations of single-gene genotypes
Description: decreased ability of the complement proteins to act sequentially to directly kill microbes, dispose of immune complexes, and regulate other immune processes
Identifier: MP:0012553
Synonyms: reduced serum complement activity
Parent terms: is a abnormal complement pathway

Genes whose perturbation gives this phenotype (1):
- Cfh (complement component factor h): Cfh<tm1.1Song>/Cfh<tm1.1Song> PMID:28057640
